Gene list: regulation of very-low-density lipoprotein particle remodeling
Species: Homo sapiens
Database: Harmonizome dataset GO Biological Process Annotations 2025
Description: Any process that modulates the rate, frequency or extent of very-low-density lipoprotein particle remodeling. Very-low-density lipoprotein particle remodeling is the acquisition, loss or modification of a protein or lipid within a very-low-density lipoprotein particle, including the hydrolysis of triglyceride by hepatic lipase or lipoprotein lipase and the subsequent loss of free fatty acid. (Gene Ontology, GO_0010901)
Link: http://amigo.geneontology.org/amigo/term/GO:0010901
Set type: biological process
Association: gene-biological process associations from curated gene annotations
Measurement: association by literature curation

Genes (6):
- APOA1 (apolipoprotein A1)
- APOA2 (apolipoprotein A2)
- APOA5 (apolipoprotein A5)
- APOC2 (apolipoprotein C2)
- APOC3 (apolipoprotein C3)
- NR1H4 (nuclear receptor subfamily 1 group H member 4)
